# CAGAAGG

Organism: Gallus gallus
Source: miEAA, miRBase Seed family mature

microRNAs (1):
- gga-miR-6690-5p
